GO term: thymus development
Species: Sus scrofa
Database: Gene Ontology annotations
Description: The process whose specific outcome is the progression of the thymus over time, from its formation to the mature structure. The thymus is a symmetric bi-lobed organ involved primarily in the differentiation of immature to mature T cells, with unique vascular, nervous, epithelial, and lymphoid cell components.
Identifier: GO:0048538
Parent terms: is a hematopoietic or lymphoid organ development; is a gland development
Child terms with annotated genes: thymus epithelium morphogenesis (2)
Aspect: biological process
Evidence codes: IEA electronic annotation

Genes annotated directly: involved in, IEA (8):
EPHB3 HAND2 HES1 ZBTB1 SHH FGF10 RIPK3 FOXE1

Further genes annotated to more specific terms (2):
- AIRE (autoimmune regulator)
- FOXN1 (forkhead box N1)
